Organism: Candida albicans SC5314
Source: Gene Ontology annotations
Aspect: biological process
Evidence codes: IBA biological aspect of ancestor

Genes annotated directly: involved in, IBA (7):
- CAALFM_C103400WA (uncharacterized protein)
- CAALFM_C110420CA (uncharacterized protein)
- CAALFM_C603180CA (uncharacterized protein)
- CAALFM_C702630WA (uncharacterized protein)
- ECM21 (Ecm21p)
- RIM8 (Rim8p)
- ROD1 (Rod1p)

GO term: ubiquitin-dependent endocytosis
Endocytosis of a protein that requires the substrate to be modified by ubiquitination. Several plasma membrane proteins, including cell surface permeases and some receptors, are targeted for internalization by endocytosis, and are thereafter delivered to the vacuole or lysosome, where they are degraded.
Identifier: GO:0070086
Synonyms: ubiquitin-mediated endocytosis
Parent terms: is a endocytosis; is a protein transport; is a protein localization to organelle; is a establishment of protein localization to organelle
